# Watson syndrome

Organism: Xenopus laevis
Source: Alliance of Genome Resources disease annotations
Evidence codes: IEA electronic annotation

A RASopathy characterized by pulmonic stenosis, cafe-au-lait macules, decreased intellectual ability, and short stature that has material basis in heterozygous mutation in the NF1 gene on chromosome 17q11.2.

Associated genes (2):
- nf1.L (neurofibromin 1 L homeolog): implicated via orthology, IEA based on NF1 (Hsa)
- nf1.S (neurofibromin 1 S homeolog): implicated via orthology, IEA based on NF1 (Hsa)

Identifier: DOID:0070483
Synonyms: cafe-au-lait macules with pulmonary stenosis; cafe-au-lait spots with pulmonic stenosis; WTSN
Parent terms: is a autosomal dominant disease; is a RASopathy; is a pulmonary valve stenosis; is a Cafe-au-Lait Spots; is a Dwarfism
